Set: McDonough syndrome
Species: Homo sapiens
Database: Enrichr library Rare Diseases AutoRIF ARCHS4 Predictions
Set type: genes associated with a disease
Resource: https://amp.pharm.mssm.edu/geneshot/

Genes (200):
CPLX2, YWHAG, TMOD2, TEF, MOG, PHF24, SLC17A7, DNAJC6, SYT1, SLC12A5, SCN1B, FAM163B, LILRB2, CALM3, CAMKK2, DENND5A, VAMP2, MAP1A, SLAMF7, GALNT17, ERMN, SNAP25, CARNS1, FAIM2, DNM1,
TMEM151B, ARHGEF11, DLG4, RASGRF1, HCN2, FAM168A, PLEKHM2, CABP1, SCAMP5, PEX5L, ITPK1, CPLX1, APLP1, SYT11, RNF19B, THRA, GABBR1, CA11, B3GAT1, IL27, CEND1, RUNDC3A, FBXL16, PHYHIP, ATP1A3,
AK5, ATP6V1B2, IL1RN, KCNJ4, PSD, LGI3, PPP3R1, GDI1, NGEF, SLC6A1, YWHAH, SYP, CAMK2B, NAPB, ICAM1, GAS7, GPRC5B, SIGLEC1, MOBP, ADGRB2, MAPK8IP1, RAPGEF4, OPALIN, NDRG2, SNN,
CLIP3, MAPRE3, AGAP3, GPR84, GABRD, NRXN2, SLC6A17, CLIP2, AMPD3, TPPP, MRAS, DLGAP1, FGF1, KCNJ10, SLC15A3, CHRM1, NRGN, EPB41L3, TP53INP2, BSN, HPCA, DOCK3, PCDHGC5, ATP2B3, STX1B,
PAQR6, TMEM151A, NINJ1, LMTK3, KCNA2, KCNC1, MSC, DIRAS1, TNIP1, ATP2B2, UNC13A, LYNX1, TTYH2, ADAM11, SIRPA, SLC2A6, PLAUR, VSNL1, ABCA2, GNAO1, CHN1, RPH3A, SYN1, STXBP1, TMEM235,
NCS1, MMP19, MTURN, CAMK2A, JPH3, RIMS3, PACSIN1, MAP3K10, PILRA, NPTXR, SEPTIN4, AGAP2, PLEKHB1, ARL8A, SYN2, DAGLA, IQSEC1, SOD2, DIRAS2, HPCAL4, KCNJ9, NCDN, SLC22A17, DLG2, PRKAR1B,
KCNT1, MAPK8IP2, GRINA, DNAJB2, KCNH3, PNMA8B, TRAF1, KIF1A, SNPH, TUBB4A, IDS, TOLLIP, PLP1, DBNDD2, CADM3, PPP2R2C, SPTBN4, LMTK1, SNAP91, OLFM1, RAB6B, QDPR, RGL1, MAG, LILRB4,
IGSF8, KIAA0513, SULT4A1, RAB3A, KIF5A, NDRG4, SYNGR1, TMEM59L, PLD3, ABR, PSAP, BRSK1, SNCB, ASPNAT, PFKFB3, SLC1A2, GRIN1, RP5-1187M17.10, FAM131B, GRIN2A, PDZD4, SLC8A2, SV2B, UNC5A, KCNS1
